# potassium ion export across plasma membrane

Organism: Homo sapiens
Source: Gene Ontology annotations
Aspect: biological process
Evidence codes: IBA biological aspect of ancestor; IDA direct assay; IEA electronic annotation; IGI genetic interaction; IMP mutant phenotype; ISS sequence or structural similarity; NAS non-traceable author statement

The directed movement of potassium ions from inside of a cell, across the plasma membrane and into the extracellular region.

Genes annotated directly (15):
- KCNK5 (potassium two pore domain channel subfamily K member 5): involved in, ISS; IEA
- KCNE3 (potassium voltage-gated channel subfamily E regulatory subunit 3): involved in, IBA
- KCNT2 (potassium sodium-activated channel subfamily T member 2): involved in, IDA PMID:14684870; IMP PMID:29069600
- KCNH2 (potassium voltage-gated channel subfamily H member 2): involved in, IGI with RNF207 PMID:25281747; IDA PMID:7604285
- KCNA2 (potassium voltage-gated channel subfamily A member 2): involved in, IEA
- KCNE1 (potassium voltage-gated channel subfamily E regulatory subunit 1): involved in, IDA PMID:10400998; IDA PMID:17289006; IDA PMID:31834838; IDA PMID:8900283; 1 more
- KCNE5 (potassium voltage-gated channel subfamily E regulatory subunit 5): involved in, IBA
- KCNE4 (potassium voltage-gated channel subfamily E regulatory subunit 4): involved in, IBA
- KCNB1 (potassium voltage-gated channel subfamily B member 1): involved in, IEA
- KCNQ1 (potassium voltage-gated channel subfamily Q member 1): involved in, IDA PMID:10400998; IDA PMID:17289006; IDA PMID:31834838; IDA PMID:8900283; 1 more
- KCNIP1 (potassium voltage-gated channel interacting protein 1): involved in, NAS PMID:21349352
- KCNE2 (potassium voltage-gated channel subfamily E regulatory subunit 2): involved in, IDA PMID:10219239; IBA
- KCNA5 (potassium voltage-gated channel subfamily A member 5): involved in, IDA PMID:12970345; IMP PMID:16236819; IDA PMID:1986382; IEA
- KCNK18 (potassium two pore domain channel subfamily K member 18): involved in, IDA PMID:12754259
- KCND3 (potassium voltage-gated channel subfamily D member 3): involved in, IDA PMID:21349352; NAS PMID:21349352; IDA PMID:21493962; IBA; 1 more

Complexes and other annotated entities (3):
- KCNQ1-KCNE1 I(Ks) channel complex: involved in, IDA PMID:31834838
- Kv4.3-KChIP1 channel complex: involved in, NAS PMID:21349352
- Voltage-gated potassium channel complex variant 2: involved in, IMP PMID:25281747

Identifier: GO:0097623
Synonyms: potassium export across plasma membrane; potassium ion export from cell
Parent terms: is a potassium ion transmembrane transport; is a export across plasma membrane
